Gene set: brainstem development
Species: Homo sapiens
Database: Harmonizome dataset GO Biological Process Annotations 2015
Description: The progression of the brainstem from its formation to the mature structure. The brainstem is the part of the brain that connects the brain with the spinal cord. (Gene Ontology, GO_0003360)
Link: http://amigo.geneontology.org/amigo/term/GO:0003360
Set type: biological process

Genes (7):
NLGN4X, CNTFR, SMAD4, PHOX2B, GART, SCN5A, ATIC
